# coronary artery disease

Organism: Mus musculus
Source: miEAA, MNDR mature

microRNAs (5):
- mmu-miR-21a-5p
- mmu-miR-206-3p
- mmu-miR-181b-5p
- mmu-miR-23a-3p
- mmu-miR-34a-5p
